Organism: Homo sapiens
Source: miEAA, miRTarBase mature

microRNAs (17):
hsa-miR-320d, hsa-miR-34a-5p, hsa-miR-519e-5p, hsa-miR-15a-5p, hsa-miR-100-5p, hsa-miR-186-5p, hsa-miR-320c, hsa-miR-99a-5p, hsa-miR-519d-5p, hsa-miR-186-3p, hsa-miR-5695, hsa-miR-16-5p, hsa-miR-515-5p, hsa-miR-6782-3p, hsa-miR-320b, hsa-miR-320a-3p, hsa-miR-4429

microRNA set: VPS45
